WP_LUPUS_PATHOGENESIS
Homo sapiens, MSigDB 2026.2.Hs, WikiPathways

Lupus pathogenesis

Exact source: WP5559

Members (19):
CD86 PDCD1 ENSG00000277117 CD40 TLR4 ICOSLG CD40LG CD80 TNFSF13B CD28 CD274 IL17A BCR TNFRSF13C TLR9 IL6 IFNA2 ICOS TLR7
